Organism: Homo sapiens
Source: Human Phenotype Ontology gene annotations

Genes with this phenotype in their diseases (2):
- MICU1 (mitochondrial calcium uptake 1): proximal myopathy with extrapyramidal signs (OMIM:615673, 1/1)
- TUBA1A (tubulin alpha 1a): Lissencephaly due to TUBA1A mutation (ORPHA:171680, frequent)

Phenotype: Hypoplastic anterior limbs of the internal capsule
Underdevelopment of the frontal part (anterior crus or anterior limb) of the internal capsule.
Identifier: HP:0034051
Parent terms: is a Abnormality of the internal capsule
